# VPS26A

Organism: Homo sapiens
Source: miEAA, NPInter precursor

microRNAs (2):
hsa-mir-181c, hsa-mir-421
